Organism: Homo sapiens
Source: MSigDB C2, Enrichment Map gene sets

Genes (22):
- BRCA1 (BRCA1 DNA repair associated)
- GTF2A1 (general transcription factor IIA subunit 1)
- CCND1 (cyclin D1)
- PELP1 (proline, glutamate and leucine rich protein 1)
- GRIP1 (glutamate receptor interacting protein 1)
- HDAC1 (histone deacetylase 1)
- CARM1 (coactivator associated arginine methyltransferase 1)
- H3C15 (H3 clustered histone 15)
- TBP (TATA-box binding protein)
- HDAC5 (histone deacetylase 5)
- PPARGC1A (PPARG coactivator 1 alpha)
- NCOR2 (nuclear receptor corepressor 2)
- EP300 (EP300 lysine acetyltransferase)
- SRA1 (steroid receptor RNA activator 1)
- HDAC3 (histone deacetylase 3)
- MED1 (mediator complex subunit 1)
- MEF2C (myocyte enhancer factor 2C)
- SPEN (spen family transcriptional repressor)
- HDAC2 (histone deacetylase 2)
- NR0B1 (nuclear receptor subfamily 0 group B member 1)
- CREBBP (CREB binding lysine acetyltransferase)
- PHB2 (prohibitin 2)

Pathway: BIOCARTA_CARM_ER_PATHWAY
